Organism: Rattus norvegicus
Source: Gene Ontology annotations
Aspect: biological process
Evidence codes: IEA electronic annotation; ISO sequence orthology; ISS sequence or structural similarity

Genes annotated directly (1):
- Has2 (hyaluronan synthase 2): involved in, ISS; IEA; ISO

Shown not to apply (2):
- Eng (endoglin): involved in, ISO
- Acvrl1 (activin A receptor like type 1): involved in, ISO

Further genes annotated to more specific terms (3):
Efna1, Hey1, Hey2

GO term: endocardial cushion to mesenchymal transition
A transition where an endocardial cushion cell loses apical/basolateral polarity, severs intercellular adhesive junctions, degrades basement membrane components and becomes a migratory mesenchymal cell.
Identifier: GO:0090500
Parent terms: is a cardiac epithelial to mesenchymal transition
Child terms with annotated genes: endocardial cushion to mesenchymal transition involved in heart valve formation (3)
